Gene set: Idiopathic alveolar hypoventilation syndrome
Species: Homo sapiens
Database: Enrichr library Rare Diseases AutoRIF ARCHS4 Predictions
Set type: genes associated with a disease
Resource: https://amp.pharm.mssm.edu/geneshot/

Genes (200):
ABCC1, ABCD1, ACTN4, ACTR2, ADAM9, ADIPOR2, AKT1, ANKRD52, ANO6, ANXA11, AP1B1, APH1A, APLP2, ARFGEF2, ARHGEF11, ARHGEF2, ATP13A3, ATRN, ATXN7L3, B4GALT5, BAG6, BLTP2, CALR, CANX, CAPN1,
CAPN2, CAPNS1, CDC42BPB, CDC50A, CENPB, CERS2, CHMP4B, CHPF2, CLCN7, CLPTM1, CLTC, CLUH, CMTR1, CNOT1, COPG1, CPD, CTNNA1, CTSZ, CYFIP1, DDB1, DHX38, DIAPH1, DLST, DNM2, EHBP1L1,
EIF3B, EIF4G1, ELF4, ESYT1, ESYT2, EXT2, FAM120A, FLII, FLNA, FNDC3B, FOSL2, FURIN, GAA, GALNT2, GANAB, GBF1, GCN1, GNS, GPR107, GRINA, GRN, HDGF, HDLBP, HEXB, HIRA,
HMGXB3, HUWE1, HYOU1, ICAM1, IER3, IGF2R, IL13RA1, ILRUN, INF2, INPPL1, INTS1, IQGAP1, IRAK1, ISY1-RAB43, ITGB1, KDM5C, KHNYN, LAMP1, LASP1, LMNA, LRP1, LRRC59, MAFG, MAN2B1, MAPKAP1,
MAPKAPK2, MBTPS1, MGAT1, MGAT4B, MINK1, MMP14, MOGS, MYH9, MYO1E, MYO9B, MYOF, NAGLU, NDST1, NFE2L1, NIBAN2, NOMO1, NOMO2, NOP9, NOTCH2, NUCB1, OGDH, OGFR, OSBP, OSMR, P4HB,
PACSIN2, PARP4, PDCD6IP, PFKFB3, PGD, PICALM, PIEZO1, PKM, PLEKHM2, PLXNB2, PNPLA6, PPP6R1, PRKCSH, PRPF8, PSAP, PTPN1, PTPN11, RAB35, RAB5C, RAD23B, RIPK1, RPN1, RPS6KA4, RRBP1, SBNO2,
SCAF1, SDF4, SEC16A, SEC24C, SEC61A1, SEPTIN9, SLC39A7, SLC4A2, SMG5, SND1, SNX9, SPSB1, SQOR, SQSTM1, SRPRA, SRXN1, STEAP3, SUPT6H, SURF4, SZRD1, TAOK2, TBC1D2B, TFE3, TGOLN2, TJP2,
TKT, TLN1, TMBIM1, TMEM127, TMEM63B, TNIP1, TNS3, TPCN1, TPD52L2, TRAPPC10, TRIM25, TRIP10, TRIP12, U2AF2, UBE2Z, UBE3C, UBR4, UGGT1, UPF1, USP12, WDR1, WDR81, ZC3H12A, ZDHHC5, ZFP91
